Acute respiratory disease
Homo sapiens, DisGeNET, all sources

UMLS: C0264219
Class: Disease or Syndrome

Score below 0.1, mostly text-mined (7):
CEL, GSTM1, ITGAD, GNE, SLC27A5, SAV1, PARP9
